SMPX (Homo sapiens): relations recorded in curated interaction databases

SMPX interacts with AURKAIP1 (BioGRID) [PMID 29568061]; CBL (BioGRID) [PMID 36470425]; CHCHD10 (BioGRID) [PMID 28514442, 33961781]; CHTOP (BioGRID) [PMID 33961781]; CLEC3A (BioGRID) [PMID 28514442, 33961781]; FMR1NB (BioGRID) [PMID 26186194]; G3BP1 (BioGRID) [PMID 24981860]; GTF2H3 (BioGRID) [PMID 24981860]; H1-1 (BioGRID) [PMID 30021884]; HEXIM1 (BioGRID) [PMID 29845934]; LINC01587 (BioGRID) [PMID 28514442, 33961781]; LUC7L (BioGRID) [PMID 26186194, 28514442]; MEPCE (BioGRID) [PMID 29845934]; MRM1 (BioGRID) [PMID 29568061]; MYO3B (BioGRID) [PMID 32707033]; NCAPG (BioGRID) [PMID 24981860]; NEUROG3 (BioGRID) [PMID 28514442, 33961781]; OPTN (BioGRID) [PMID 31723608]; PLXNB1 (IntAct/BioGRID) [PMID 28514442, 33961781]; PRDM11 (BioGRID) [PMID 24981860]; PRMT2 (BioGRID) [PMID 24981860]; SETD7 (BioGRID) [PMID 24981860]; SMYD1 (BioGRID) [PMID 24981860]; SPICE1 (BioGRID) [PMID 24981860]; SPINK7 (IntAct/BioGRID) [PMID 28514442, 33961781].
SMPX interacts with TDP1 (BioGRID) [PMID 24981860]; TNFRSF13B (BioGRID) [PMID 28514442]; VDAC2 (BioGRID) [PMID 30021884]; ZFYVE1 (BioGRID) [PMID 33499712].